# GAAACUG

Organism: Homo sapiens
Source: miEAA, miRBase Seed family mature

microRNAs (1):
hsa-miR-4738-3p
